Zic2 (zinc finger protein of the cerebellum 2)
Mus musculus, DoRothEA, low-confidence levels D and E

Confidence scale: A (highest, curated) to E (lowest, predicted from motifs or co-expression)

Confidence E, negative mode of regulation (1):
- Tcf4 (transcription factor 4)

Confidence E, positive mode of regulation (122):
Grin1, Cntnap4, Grin2b, Snap25, Ctnna2, Dpysl5, Ntsr2, Plp1, Sult4a1, Amer2, Elavl3, Vstm2a, Zic1, Mt3, Fut9, Septin3, Kcnj9, Gabrg2, Atp2b3, Tmem130, Drd1, Atp1a3, Gabrd, Cpne6, Ncan,
Nkain1, Sowaha, Nptx1, Zic4, Actl6b, Sh3gl2, Vstm2b, Stxbp5l, Fam131c, Rgs8, Opalin, Cntn2, Camkv, Cdk5r2, Syt4, Foxg1, Snap91, Olig1, Gfap, Hrh3, Gabra1, Zic5, Nefl, Apoe, Gad2,
Gabra6, Mog, Jph3, Gria2, Tmem151b, Slc12a5, Adgra1, Kcnq2, Grid2, Cplx2, Slc13a4, Gpm6a, Tnr, Prkcg, Ddn, Sncb, Srrm4, Prox1, Aplp1, Bcan, Nrsn1, Kif1a, Scrt1, Gabrg1, Prr35,
Diras2, Reln, Kif5a, Barhl2, Pmp2, Slc32a1, Scg3, Rph3a, Gap43, Stmn2, Crhr1, Spock3, Hpca, Neurod1, Slc1a2, Slc24a2, Neurod2, Ralyl, Ina, Gabrb2, Ckmt1, Scn2a, St8sia3, Chgb, Insm1,
Kcna1, Fstl5, Gabbr2, Synpr, Ppp2r2c, Cacng3, Tagln3, Htr5a, Grm4, Myh7, Arpp21, Myl2, Mobp, Atp2b2, Caln1, Ca10, Syt1, Lhx1, Slc8a2, Shisa8, Stmn4, Slc4a10
